Organism: Pseudomonas aeruginosa PAO1
Source: Gene Ontology annotations
Aspect: biological process
Evidence codes: IBA biological aspect of ancestor; IEA electronic annotation

Genes annotated directly (1):
- pcpS (4'-phosphopantetheinyl transferase): involved in, IEA

Genes annotated directly: involved in, IBA (4):
- ambB (protein AmbB)
- PA1221 (hypothetical protein)
- PA4198 (acyl-CoA synthetase)
- pvdJ (pyoverdine biosynthesis protein PvdJ)

GO term: enterobactin biosynthetic process
The chemical reactions and pathways resulting in the formation of enterobactin, a catechol-derived siderochrome of Enterobacteria; enterobactin (N',N',N''-(2,6,10-trioxo-1,5,9-triacyclodecane-3,7,11-triyl)tris(2,3-dihydroxy)benzamide) is a self-triester of 2,3-dihydroxy-N-benzoyl-L-serine and a product of the shikimate pathway.
Identifier: GO:0009239
Synonyms: enterobactin anabolism; enterobactin biosynthesis; enterobactin formation; enterobactin synthesis; enterochelin biosynthesis; enterochelin biosynthetic process
Parent terms: is a catechol-containing siderophore biosynthetic process; is a macrolide biosynthetic process
